CWC27 (Saccharomyces cerevisiae): relations recorded in curated interaction databases

CWC27 interacts with CCR4 (BioGRID) [PMID 29158339]; CCT6 (IntAct) [PMID 19536198]; NAB2 (BioGRID) [PMID 19840948]; PRP19 (IntAct) [PMID 11884590]; SSA1 (IntAct) [PMID 19536198]; SSA2 (IntAct) [PMID 19536198].
CWC27 is in a complex with BUD13 (IntAct) [PMID 14681455, 23742842]; BUD31 (IntAct) [PMID 14681455, 23742842]; CDC40 (IntAct) [PMID 14681455, 23742842]; CWC15 (IntAct) [PMID 14681455, 23742842]; CWC22 (IntAct) [PMID 14681455, 23742842]; CWC25 (IntAct) [PMID 14681455, 23742842]; ECM2 (IntAct) [PMID 14681455, 23742842]; ISY1 (IntAct) [PMID 14681455, 23742842]; MSL1 (IntAct) [PMID 14681455, 23742842]; PRP19 (IntAct) [PMID 14681455, 23742842]; SLU7 (IntAct) [PMID 14681455, 23742842]; SPP2 (IntAct) [PMID 14681455, 23742842]; SYF2 (IntAct) [PMID 14681455, 23742842].